Gene set: PE(15:0/15:0)
Species: Homo sapiens
Database: Harmonizome dataset HMDB Metabolites of Enzymes
Link: http://www.hmdb.ca/metabolites/HMDB08889
Set type: metabolite
Association: protein-metabolite associations by manual literature curation
Measurement: association by literature curation

Genes (42):
PLA2G10, ATP10B, PLSCR2, PLA2G3, PLSCR4, ATP8B1, ATP10D, CEPT1, PLA2G4A, PLD3, PLA2G2E, PLSCR3, SELENOI, ATP8A2, NAPEPLD, ATP8B3, PEBP1, PLTP, ATP11A, PLA2G2F, PLSCR1, PLSCR5, PEMT, ATP11B, PLD4,
PISD, PLA2G12B, ATP10A, ABHD4, PLA2G4B, ATP11C, PLD1, PLA2G1B, ATP8A1, PLA2G2D, PLA2G5, PLA2G6, ATP9A, PEBP4, PLD2, ATP8B4, ATP8B2
